PMC8027318 F2
Homo sapiens, Enrichr library PFOCR Pathways 2023

Study: PMC8027318
Set type: genes read from a pathway figure of a published paper
Resource: https://pfocr.wikipathways.org/

Genes (13):
- AICDA (activation induced cytidine deaminase)
- BCR (BCR activator of RhoGEF and GTPase)
- BTK (Bruton tyrosine kinase)
- CD40 (CD40 molecule)
- MYD88 (MYD88 innate immune signal transduction adaptor)
- NFKB2 (nuclear factor kappa B subunit 2)
- NLK (nemo like kinase)
- PLCG2 (phospholipase C gamma 2)
- RELA (RELA proto-oncogene, NF-kB subunit)
- RELB (RELB proto-oncogene, NF-kB subunit)
- SYK (spleen associated tyrosine kinase)
- TRAF2 (TNF receptor associated factor 2)
- TRAF3 (TNF receptor associated factor 3)
